Myeloid cell, Brain, Medulloblastoma
Mus musculus, CellMarker 2.0

Cell Ontology: CL:0000763
Papers: Enhancing CDK4/6 inhibitor therapy for medulloblastoma using nanoparticle delivery and scRNA-seq-guided combination with sapanisertib. Science advances 2022 (PMID 35080986)
Tissue: Brain
Condition: Medulloblastoma

Marker genes (1):
- C1qa (complement component 1, q subcomponent, alpha polypeptide): experiment (PMID 35080986)
